U6 snRNA (adenine(43)-N6)-methyltransferase activity
Dictyostelium discoideum, Gene Ontology annotations

Catalysis of the reaction: adenosine in U6 snRNA + S-adenosyl-L-methionine = H+ + N(6)-methyladenosine in U6 snRNA + S-adenosyl-L-homocysteine.

Identifier: GO:0120048
Synonyms: U6 snRNA m(6)A methyltransferase activity
Parent terms: is a snRNA methyltransferase activity
Aspect: molecular function
Evidence codes: IBA biological aspect of ancestor; IEA electronic annotation; ISS sequence or structural similarity

Genes annotated directly (1):
- DDB_G0275203 (hypothetical protein): enables, IEA; ISS; IBA
